Organism: Arabidopsis thaliana
Source: Gene Ontology annotations
Aspect: molecular function
Evidence codes: EXP inferred from experiment; IBA biological aspect of ancestor; IDA direct assay; IEA electronic annotation; IMP mutant phenotype; ISS sequence or structural similarity; TAS traceable author statement

Genes annotated directly (13):
- ABA2 (NAD(P)-binding Rossmann-fold superfamily protein): enables, IDA PMID:12417697
- ADH1: enables, IMP PMID:2277648; IDA PMID:23707506; EXP PMID:3377754; IEA; 2 more
- AK-HSDH I: enables, IEA
- AK-HSDH II: enables, IEA
- AT1G09480 (NAD(P)-binding Rossmann-fold superfamily protein): enables, ISS PMID:14745009
- AT1G09490 (NAD(P)-binding Rossmann-fold superfamily protein): enables, ISS PMID:14745009
- AT1G09500 (NAD(P)-binding Rossmann-fold superfamily protein): enables, ISS PMID:14745009
- AT1G09510 (NAD(P)-binding Rossmann-fold superfamily protein): enables, ISS PMID:14745009
- AT1G51410 (NAD(P)-binding Rossmann-fold superfamily protein): enables, ISS PMID:14745009
- AT1G66800 (NAD(P)-binding Rossmann-fold superfamily protein): enables, ISS PMID:14745009
- AT5G19440 (NAD(P)-binding Rossmann-fold superfamily protein): enables, ISS PMID:14745009
- HOT5: enables, EXP PMID:12913179; EXP PMID:8944774; IEA; IBA
- SAG13 (senescence-associated gene 13): enables, TAS PMID:11850411

Genes annotated directly: enables, IEA; ISS; IBA (7):
AT1G22430, AT1G22440, AT1G32780, AT1G64710, AT4G22110, AT5G24760, AT5G42250

Further genes annotated to more specific terms (1):
- AT5G51970

GO term: alcohol dehydrogenase (NAD+) activity
Catalysis of the reaction: an alcohol + NAD+ = an aldehyde or ketone + NADH + H+.
Identifier: GO:0004022
Synonyms: aldo-keto reductase (NAD) activity
Parent terms: is a alcohol dehydrogenase [NAD(P)+] activity
Child terms with annotated genes: L-iditol 2-dehydrogenase (NAD+) activity (1); xanthoxin dehydrogenase (NAD+) activity (1); ethanol dehydrogenase (NAD+) activity (1)
